Organism: Homo sapiens
Source: RegNetwork

Targets (29):
CEBPB, COIL, DRAP1, EEF1A1, ELF3, GTF2B, HCFC1, HSF1, KMT2A, KPNA1, KPNA6, NFATC2, RBM48, RNF138, RPS14, SF3B3, TAF1, TAF10, TAF11, TAF12, TAF2, TAF4, TAF5, TAF6, TAF6L,
TAF7, TAF8, TP53, UBA1

Regulator: TAF9 (TATA-box binding protein associated factor 9)
